thin actin cables
Schizosaccharomyces pombe, PomBase single-locus phenotype annotations

A physical cellular phenotype observed in mitotic interphase in which cells form actin cables that are thinner than normal. This is evidence by lower actin fluorescence signal and is likely due to the presence of fewer actin filaments than normal.

Identifier: FYPO:0007996
Parent terms: is a abnormal actin cable morphology

Genes whose perturbation gives this phenotype (1):
- bud6 (actin-interacting protein 3): bud6delta (deletion, microscopy) PMID:15184402
